Organism: Danio rerio
Source: ZFIN single-gene phenotypes, by affected structure or process
Aspect: zebrafish anatomy

Genes whose perturbation gives this phenotype (17):
- si:dkey-92j12.5 (si:dkey-92j12.5): (decreased distribution) AB + CRISPR1-si:dkey-92j12.5 + CRISPR2-si:dkey-92j12.5 + CRISPR3-si:dkey-92j12.5 + CRISPR4-si:dkey-92j12.5 ZDB-PUB-221127-4
- mmp2 (matrix metallopeptidase 2): (broken) mi2001Tg + CRISPR5-mmp2 + CRISPR6-mmp2 ZDB-PUB-190330-8; (morphology) mi2001Tg + CRISPR5-mmp2 + CRISPR6-mmp2 ZDB-PUB-190330-8
- sypb (synaptophysin b): (morphology) mi2001Tg + CRISPR1-sypb + CRISPR2-sypb ZDB-PUB-190330-8; (broken) mi2001Tg + CRISPR1-sypb + CRISPR2-sypb ZDB-PUB-190330-8
- dcaf8 (DDB1 and CUL4 associated factor 8): (morphology) mi2001Tg + CRISPR1-dcaf8 + CRISPR2-dcaf8 ZDB-PUB-190330-8; (broken) mi2001Tg + CRISPR1-dcaf8 + CRISPR2-dcaf8 ZDB-PUB-190330-8
- nav1b (neuron navigator 1b): (morphology) mi2001Tg + CRISPR1-nav1b + CRISPR2-nav1b ZDB-PUB-190330-8; (broken) mi2001Tg + CRISPR1-nav1b + CRISPR2-nav1b ZDB-PUB-190330-8
- sptbn5 (spectrin, beta, non-erythrocytic 5): (broken) mi2001Tg + CRISPR1-sptbn5 + CRISPR2-sptbn5 ZDB-PUB-190330-8; (morphology) mi2001Tg + CRISPR1-sptbn5 + CRISPR2-sptbn5 ZDB-PUB-190330-8; (irregular thickness) mi2001Tg + CRISPR1-sptbn5 + CRISPR2-sptbn5 ZDB-PUB-190330-8
- f8 (coagulation factor VIII, procoagulant component): (broken) mi2001Tg + CRISPR1-f8 + CRISPR2-f8 ZDB-PUB-190330-8
- pax2a (paired box 2a): (broken) mi2001Tg + CRISPR5-pax2a + CRISPR6-pax2a ZDB-PUB-190330-8
- map1ab (microtubule-associated protein 1Ab): (broken) mi2001Tg + CRISPR1-map1ab + CRISPR2-map1ab ZDB-PUB-190330-8; (irregular thickness) mi2001Tg + CRISPR1-map1ab + CRISPR2-map1ab ZDB-PUB-190330-8; (morphology) mi2001Tg + CRISPR1-map1ab + CRISPR2-map1ab ZDB-PUB-190330-8
- itga6b (integrin subunit alpha 6b): (broken) mi2001Tg + CRISPR1-itga6b + CRISPR2-itga6b ZDB-PUB-190330-8; (morphology) mi2001Tg + CRISPR1-itga6b + CRISPR2-itga6b ZDB-PUB-190330-8
- epb41l5 (erythrocyte membrane protein band 4.1 like 5): (aplastic) epb41l5<b781/b781>; fl1Tg ZDB-PUB-080209-7
- llgl2 (LLGL scribble cell polarity complex component 2): (morphology) llgl2<to6/to6> + MO1-llgl2 ZDB-PUB-190425-8
- seraf (Schwann cell-specific EGF-like repeat autocrine factor): (morphology) mi2001Tg + CRISPR1-seraf + CRISPR2-seraf ZDB-PUB-190330-8
- popdc1 (popeye domain cAMP effector 1): (adherens junction absent) WT + MO2-popdc1 ZDB-PUB-140513-130; (adherens junction malformed) WT + MO2-popdc1 ZDB-PUB-140513-130; (adherens junction absent) WT + MO1-popdc1 ZDB-PUB-140513-130; 1 more
- cdhr1a (cadherin related family member 1a): (broken) mi2001Tg + CRISPR1-cdhr1a + CRISPR2-cdhr1a ZDB-PUB-190330-8; (irregular thickness) mi2001Tg + CRISPR1-cdhr1a + CRISPR2-cdhr1a ZDB-PUB-190330-8
- itgb1a (integrin subunit beta 1a): (broken) mi2001Tg + CRISPR1-itgb1a + CRISPR2-itgb1a ZDB-PUB-190330-8; (morphology) mi2001Tg + CRISPR1-itgb1a + CRISPR2-itgb1a ZDB-PUB-190330-8
- myo6b (myosin VIb): (broken) mi2001Tg + CRISPR1-myo6b + CRISPR2-myo6b ZDB-PUB-190330-8

Phenotype: outer limiting membrane
Layer that separates the inner segment portions of the photo receptors from their cell nucleus.
Identifier: ZFA:0001331
Synonyms: external limiting membrane; outer limiting membranes
Parent terms: is a anatomical entity; is a acellular anatomical structure; part of retinal neural layer
